FKBP9 (Homo sapiens): relations recorded in curated interaction databases

FKBP9 interacts with ACTB (BioGRID) [PMID 31536960]; ADAMTS12 (IntAct/BioGRID) [PMID 26186194, 28514442, 33961781]; ALDH18A1 (BioGRID) [PMID 31536960]; APEH (BioGRID) [PMID 35831314]; API5 (BioGRID) [PMID 22863883]; ATP5F1A (BioGRID) [PMID 31536960]; ATP5PB (BioGRID) [PMID 31536960]; BCAP31 (BioGRID) [PMID 31536960]; C9orf78 (BioGRID) [PMID 22863883]; CASC3 (BioGRID) [PMID 33961781]; CBY1 (IntAct/BioGRID) [PMID 28514442, 33961781]; CDC42 (IntAct/BioGRID) [PMID 26496610]; CHTF8 (IntAct/BioGRID) [PMID 28514442, 33961781]; COL1A1 (IntAct) [PMID 26848503]; COL2A1 (IntAct/BioGRID) [PMID 28514442, 33961781]; COL4A2 (IntAct/BioGRID) [PMID 28514442, 33961781]; COL4A6 (IntAct/BioGRID) [PMID 28514442, 33961781]; COX5A (BioGRID) [PMID 31536960]; COX6A1 (BioGRID) [PMID 31536960]; COX7C (BioGRID) [PMID 31536960]; DAG1 (IntAct/BioGRID) [PMID 28514442, 33961781]; EHD1 (BioGRID) [PMID 22863883]; ELAVL1 (BioGRID) [PMID 19322201]; EZR (BioGRID) [PMID 22863883]; FAM20C (BioGRID) [PMID 32149426].
FKBP9 interacts with FKBP10 (BioGRID) [PMID 31536960]; FN1 (IntAct/BioGRID) [PMID 28514442, 33961781]; GRPEL1 (BioGRID) [PMID 31536960]; GTF3C4 (BioGRID) [PMID 22863883]; H2AZ2 (BioGRID) [PMID 22863883]; HERC4 (BioGRID) [PMID 22863883]; HEXA (BioGRID) [PMID 22863883]; HK1 (BioGRID) [PMID 22863883]; HSPA5 (BioGRID) [PMID 31536960]; KCTD10 (BioGRID) [PMID 31280863]; LIMD1 (BioGRID) [PMID 22863883]; MGARP (BioGRID) [PMID 31536960]; MYC (BioGRID) [PMID 35013218]; MYCN (BioGRID) [PMID 35013218]; NDUFC2 (BioGRID) [PMID 31536960]; NOL3 (BioGRID) [PMID 22863883]; NUBP1 (BioGRID) [PMID 22863883]; NUBP2 (BioGRID) [PMID 22863883]; OGDH (BioGRID) [PMID 31536960]; PAM16 (BioGRID) [PMID 31536960]; PDCD10 (BioGRID) [PMID 22863883]; PHB1 (BioGRID) [PMID 31536960]; PHB2 (BioGRID) [PMID 31536960]; PRCC (IntAct/BioGRID) [PMID 28514442, 33961781]; PRNP (BioGRID) [PMID 36543142].
FKBP9 interacts with PTPRS (IntAct/BioGRID) [PMID 28514442, 33961781]; RAD23A (BioGRID) [PMID 22863883]; RAVER1 (IntAct/BioGRID) [PMID 28514442, 33961781]; RCN2 (BioGRID) [PMID 31536960]; RFX1 (BioGRID) [PMID 35831314]; RPL23 (IntAct/BioGRID) [PMID 28514442, 33961781]; RPN2 (BioGRID) [PMID 36168628]; SCCPDH (BioGRID) [PMID 31536960]; STK39 (BioGRID) [PMID 22863883]; STOM (BioGRID) [PMID 31536960]; TCF20 (IntAct/BioGRID) [PMID 28514442, 33961781]; TCF3 (IntAct/BioGRID) [PMID 28514442, 33961781]; TGOLN2 (BioGRID) [PMID 35696571]; TMEM106B (BioGRID) [PMID 33545068]; TNRC6A (BioGRID) [PMID 33961781]; TRIM67 (BioGRID) [PMID 36215168]; UBA6 (BioGRID) [PMID 22863883]; UBR7 (BioGRID) [PMID 22863883]; VPS35 (BioGRID) [PMID 31536960]; WARS1 (BioGRID) [PMID 22863883]; XPNPEP1 (BioGRID) [PMID 22863883].